Organism: Rattus norvegicus
Source: miEAA, GO Annotations indirect mature

microRNAs (2):
rno-let-7a-5p, rno-miR-18a-5p

microRNA set: amino acid transport (GO:0006865)
